Purinergic signaling
Homo sapiens, Harmonizome dataset WikiPathways Pathways 2024

Link: https://www.wikipathways.org/pathways/WP4900.html
Set type: pathway
Association: protein-pathway associations from curated pathways
Measurement: association by literature curation

Genes (34):
- P2RX3 (purinergic receptor P2X 3)
- P2RY10 (P2Y receptor family member 10)
- P2RX1 (purinergic receptor P2X 1)
- PANX1 (pannexin 1)
- P2RY12 (purinergic receptor P2Y12)
- P2RY1 (purinergic receptor P2Y1)
- GNAT1 (G protein subunit alpha transducin 1)
- P2RX7 (purinergic receptor P2X 7)
- GNAI3 (G protein subunit alpha i3)
- GNAO1 (G protein subunit alpha o1)
- GNAI1 (G protein subunit alpha i1)
- LPAR6 (lysophosphatidic acid receptor 6)
- GNAT3 (G protein subunit alpha transducin 3)
- ADORA3 (adenosine A3 receptor)
- P2RX2 (purinergic receptor P2X 2)
- GNA11 (G protein subunit alpha 11)
- P2RY8 (P2Y receptor family member 8)
- P2RX4 (purinergic receptor P2X 4)
- P2RX5 (purinergic receptor P2X 5)
- P2RY11 (purinergic receptor P2Y11)
- P2RY6 (pyrimidinergic receptor P2Y6)
- LPAR4 (lysophosphatidic acid receptor 4)
- P2RY2 (purinergic receptor P2Y2)
- P2RY4 (pyrimidinergic receptor P2Y4)
- GNAS (GNAS complex locus)
- GNAI2 (G protein subunit alpha i2)
- GNAZ (G protein subunit alpha z)
- P2RY13 (purinergic receptor P2Y13)
- P2RY14 (purinergic receptor P2Y14)
- ADORA2A (adenosine A2a receptor)
- P2RX6 (purinergic receptor P2X 6)
- GNAT2 (G protein subunit alpha transducin 2)
- ADORA1 (adenosine A1 receptor)
- ADORA2B (adenosine A2b receptor)
